# WNT mediated activation of DVL

Organism: Rattus norvegicus
Source: Reactome, Enrichment Map gene sets
Note: members projected from human orthologs

Genes (8):
- Csnk1e (casein kinase 1, epsilon)
- Csnk2a1 (casein kinase 2 alpha 1)
- Csnk2a2 (casein kinase 2 alpha 2)
- Csnk2b (casein kinase 2 beta)
- Dvl1 (dishevelled segment polarity protein 1)
- Dvl2 (dishevelled segment polarity protein 2)
- Dvl3 (dishevelled segment polarity protein 3)
- Pip5k1b (phosphatidylinositol-4-phosphate 5-kinase type 1 beta)

Identifier: 10185091
